Organism: Schizosaccharomyces pombe
Source: PomBase single-locus phenotype annotations

Genes whose perturbation gives this phenotype (4):
- mor2 (morphogenesis protein Mor2): mor2-282 (nucleotide_mutation, Not assayed or wild type, cell growth assay) PMID:1524835
- act1 (actin): cps8-188 (amino_acid_mutation, Not assayed or wild type, cell growth assay) PMID:1524835
- bgs1 (primary septum and spore wall linear 1,3-beta-glucan synthase catalytic subunit Bgs1): cps1-12 (unknown, Not assayed or wild type, cell growth assay) PMID:1524835
- cps3 (zinc finger protein Cps3): cps3-81 (unknown, Not assayed or wild type, cell growth assay) PMID:1524835

Phenotype: sensitive to trifluoperazine
A phenotype observed in the vegetative growth phase of the life cycle in which cells show increased sensitivity to trifluoperazine. Cells stop growing (and may die) at a concentration of trifluoperazine that allows wild type cells to grow.
Identifier: FYPO:0001824
Synonyms: hypersensitive to trifluoperazine; sensitive to trifluoperazine during vegetative growth
Parent terms: is a increased sensitivity to chemical during vegetative growth
